Organism: Mus musculus
Source: Gene Ontology annotations
Aspect: cellular component
Evidence codes: IBA biological aspect of ancestor; IDA direct assay; IEA electronic annotation; ISO sequence orthology

Genes annotated directly (7):
- Clasp1 (CLIP associating protein 1): is active in, IBA | located in, ISO
- Clasp2 (CLIP associating protein 2): is active in, IBA | located in, ISO
- Gck (glucokinase): located in, ISO
- Mark2 (MAP/microtubule affinity regulating kinase 2): located in, IDA (part of compacted morula) PMID:15950600
- Phldb1 (pleckstrin homology like domain, family B, member 1): is active in, IBA | located in, IEA; ISO
- Phldb2 (pleckstrin homology like domain, family B, member 2): is active in, IBA | located in, IEA; ISO
- Pkd2 (polycystin 2, transient receptor potential cation channel): located in, IDA PMID:10770959; IEA; ISO

GO term: basal cortex
The region that lies just beneath the plasma membrane on the basal edge of a cell.
Identifier: GO:0045180
Parent terms: is a cell cortex region; part of basal part of cell
